GO term: regulation of protein catabolic process
Species: Xenopus tropicalis
Database: Gene Ontology annotations
Description: Any process that modulates the frequency, rate or extent of the chemical reactions and pathways resulting in the breakdown of a protein by the destruction of the native, active configuration, with or without the hydrolysis of peptide bonds.
Identifier: GO:0042176
Synonyms: regulation of cellular protein breakdown; regulation of cellular protein catabolic process; regulation of cellular protein catabolism; regulation of cellular protein degradation; regulation of protein breakdown; regulation of protein catabolism
Parent terms: is a regulation of catabolic process; is a regulation of protein metabolic process
Regulates: regulates protein catabolic process
Child terms with annotated genes: negative regulation of protein catabolic process (17); positive regulation of protein catabolic process (30); regulation of membrane protein ectodomain proteolysis (4); regulation of proteasomal protein catabolic process (37); regulation of protein catabolic process in the vacuole (1); regulation of chaperone-mediated autophagy (1); regulation of ubiquitin-dependent protein catabolic process (30)
Aspect: biological process
Evidence codes: IEA electronic annotation

Genes annotated directly: acts upstream of or within, IEA (5):
psmd2 vps35 nedd4 psmd1 psmd3

Further genes annotated to more specific terms (55):
timp3, ctsa, dtl, fzr1, det1, fbxo22, mad2l2, dda1, pabir2, LOC116406464, azin1, prmt6, gsk3a, klhl40, atp13a2, cdc20, psme3, asb13, csnk1e, ophn1, commd1, fmr1, timp4, desi1, usp14,
trib1, ubxn1, atxn3, nub1, asb9, svip, axin2, tmem259, ccdc22, timp1, wdr20, psme2, trib2, psme1, cdc20b, socs4, rnft1, asb5, rnf180, fhit, gsk3b, styx, foxo1, herpud1, asb11,
timp2, fbxw7, n4bp1, rnft2, clu
